3-phosphoshikimate 1-carboxyvinyltransferase activity
Schizosaccharomyces pombe, Gene Ontology annotations

Catalysis of the reaction: 3-phosphoshikimate + phosphoenolpyruvate = 5-O-(1-carboxyvinyl)-3-phosphoshikimate + phosphate.

Identifier: GO:0003866
Parent terms: is a transferase activity, transferring alkyl or aryl (other than methyl) groups
Aspect: molecular function
Evidence codes: IBA biological aspect of ancestor; IEA electronic annotation

Genes annotated directly (1):
- aro1 (multifunctional aromatic polypeptide Aro1): enables, IEA; IBA
